Set: Regulation of Microtubule Cytoskeleton Organization (GO:0070507)
Species: Homo sapiens
Database: Enrichr library GO Biological Process 2026
Set type: genes annotated to a Gene Ontology biological process
Resource: http://www.geneontology.org/

Genes (38):
EPHA3 CYLD CDK2AP2 CAMSAP3 SKA1 MID1 EFNA5 GAS2L1 SKA2 BICD1 STMN3 MARK2 TPPP MAP6D1 ROCK1 MAP6 TAOK1 SKA3 TRIM36 MAPRE1 STMN1 MAPT PRKACA MAPRE2 STMND1
STMN2 SNCA PRKAA1 GSK3A FAM107A CLASP2 STMN4 IFT54 BICD2 PRKAA2 GSK3B MAPRE3 GAS2L2
